Organism: Sus scrofa
Source: Gene Ontology annotations
Aspect: molecular function
Evidence codes: IEA electronic annotation; ISS sequence or structural similarity

Genes annotated directly (2):
- FITM1 (fat storage inducing transmembrane protein 1): enables, ISS; IEA
- FITM2 (fat storage inducing transmembrane protein 2): enables, IEA; ISS

Genes annotated directly: enables, IEA (62):
- RAF1 (Raf-1 proto-oncogene, serine/threonine kinase)
- CHN1 (chimerin 1)
- PLEKHM1 (pleckstrin homology and RUN domain containing M1)
- RASSF5 (Ras association domain family member 5)
- RASSF1 (Ras association domain family member 1)
- ARHGAP29 (Rho GTPase activating protein 29)
- RASGRP4 (RAS guanyl releasing protein 4)
- PRKCZ (protein kinase C zeta)
- PDZD8 (PDZ domain containing 8)
- PRKCI (protein kinase C iota)
- KSR1 (kinase suppressor of ras 1)
- DGKD
- PRKCQ (protein kinase C theta)
- RASGRP3 (RAS guanyl releasing protein 3)
- PRKD2 (protein kinase D2)
- DGKH
- ARHGEF2 (Rho/Rac guanine nucleotide exchange factor 2)
- STAC3 (SH3 and cysteine rich domain 3)
- VAV2 (vav guanine nucleotide exchange factor 2)
- VAV1 (vav guanine nucleotide exchange factor 1)
- NSMCE1 (NSE1 homolog, SMC5-SMC6 complex component)
- TNS2 (tensin 2)
- CDC42BPG (CDC42 binding protein kinase gamma)
- ARHGAP45 (Rho GTPase activating protein 45)
- RASGRP1 (RAS guanyl releasing protein 1)
- DGKB
- DGKE
- PRKD1 (protein kinase D1)
- PRKCG (protein kinase C gamma)
- KSR2 (kinase suppressor of ras 2)
- DGKK
- DEF8 (differentially expressed in FDCP 8 homolog)
- PRKCA (protein kinase C alpha)
- RASGRP2 (RAS guanyl releasing protein 2)
- F1SCI4
- PRKCE (protein kinase C epsilon)
- MYO9B (myosin IXB)
- RACGAP1 (Rac GTPase activating protein 1)
- A0A8D1S1V6
- STAC2 (SH3 and cysteine rich domain 2)
- UNC13C (unc-13 homolog C)
- PRKCD (protein kinase C delta)
- DGKG
- ROCK1 (Rho associated coiled-coil containing protein kinase 1)
- CIT (citron rho-interacting serine/threonine kinase)
- GMIP (GEM interacting protein)
- UNC13A (unc-13 homolog A)
- UNC13B (unc-13 homolog B)
- CDC42BPA (CDC42 binding protein kinase alpha)
- TNS3 (tensin 3)
- CHN2 (chimerin 2)
- BRAF (B-Raf proto-oncogene, serine/threonine kinase)
- PRKCH (protein kinase C eta)
- STAC (SH3 and cysteine rich domain)
- MYO9A (myosin IXA)
- CDC42BPB (CDC42 binding protein kinase beta)
- PRKD3 (protein kinase D3)
- DGKA
- F1RN04
- ARHGEF28 (Rho guanine nucleotide exchange factor 28)
- DGKQ
- PRKCB (protein kinase C beta)

GO term: diacylglycerol binding
Binding to a diacylglycerol, a diester of glycerol and two fatty acids.
Identifier: GO:0019992
Parent terms: is a lipid binding
